# negative regulation of DNA metabolic process

Organism: Arabidopsis thaliana
Source: Gene Ontology annotations
Aspect: biological process
Evidence codes: IEA electronic annotation

Any process that stops, prevents, or reduces the frequency, rate or extent of the chemical reactions and pathways involving DNA.

Genes annotated directly (1):
- MSH2 (MUTS homolog 2): involved in, IEA

Further genes annotated to more specific terms (25):
- AT5G54090 (DNA mismatch repair protein MutS, type 2)
- AT3G02820 (zinc knuckle (CCHC-type) family protein)
- ERMO2 (Sec23/Sec24 protein transport family protein)
- HON4 (winged-helix DNA-binding transcription factor family protein)
- AT1G08390 (recQ-mediated instability-like protein)
- SMT2 (sterol methyltransferase 2)
- AT3G27120 (P-loop containing nucleoside triphosphate hydrolases superfamily protein)
- AT1G06760 (winged-helix DNA-binding transcription factor family protein)
- HMGA (high mobility group A)
- DEL1 (DP-E2F-like 1)
- FANCM (DEAD/DEAH box RNA helicase family protein)
- MEE22 (maternal effect embryo arrest 22)
- AT1G65070 (DNA mismatch repair protein MutS, type 2)
- HPY2 (RING/U-box superfamily protein)
- OSB1 (Primosome PriB/single-strand DNA-binding protein)
- AT1G04650 (holliday junction resolvase)
- ATIM (timeless family protein)
- GTL1 (GT-2-like 1)
- SKP1 (S phase kinase-associated protein 1)
- APC10 (anaphase promoting complex 10)
- AT2G30620 (winged-helix DNA-binding transcription factor family protein)
- ABAP1 (ARMADILLO BTB protein 1)
- MDO1 (telomere-capping, CST complex subunit)
- WHY1 (ssDNA-binding transcriptional regulator)
- AT1G79950 (RAD3-like DNA-binding helicase protein)

Identifier: GO:0051053
Synonyms: down regulation of DNA metabolic process; down-regulation of DNA metabolic process; downregulation of DNA metabolic process; negative regulation of DNA metabolism
Parent terms: is a negative regulation of macromolecule metabolic process; is a negative regulation of nucleobase-containing compound metabolic process; is a regulation of DNA metabolic process
Regulates: negatively regulates DNA metabolic process
Child terms with annotated genes: negative regulation of DNA replication (10); negative regulation of telomere maintenance (2); negative regulation of DNA repair (1); negative regulation of DNA recombination (14); negative regulation of t-circle formation (1); negative regulation of DNA biosynthetic process (2)
